# PYGO2 (pygopus family PHD finger 2)

Organism: Homo sapiens
Source: RegNetwork

Targets (1):
- BCL9 (BCL9 transcription coactivator)
